# EPHB2 (EPH receptor B2)

Organism: Homo sapiens
Source: KEA3, HIPPIE library
Content: binding partners from HIPPIE

Interacting proteins (56):
ABL1, ABL2, ACP1, AFDN, ALK, AQP1, ARHGEF6, BCL2, CRK, EFNA5, EFNB1, EFNB2, EPHB2, ERF, FBXO7, FGR, FOS, GRB2, GRIN1, GRIN2B, HCK, HMMR, ITSN1, KALRN, KDM4A,
KRAS, KSR1, LCK, MAPK14, MMP2, MMP9, MTMR14, NCK1, NUMB, NUP153, PICK1, PIK3R1, PLCG1, PTK2, PTP4A2, RASA1, RBL1, RNF4, RRAS, RYK, SDC2, SDCBP, SH2D3C, SPSB1, SPSB2,
SPSB4, SRC, SYNJ1, VAV2, VEGFA, YES1
